neutrophil apoptotic process
Sus scrofa, Gene Ontology annotations

Any apoptotic process in a neutrophil, any of the immature or mature forms of a granular leukocyte that in its mature form has a nucleus with three to five lobes connected by slender threads of chromatin, and cytoplasm containing fine inconspicuous granules and stainable by neutral dyes.

Identifier: GO:0001781
Synonyms: apoptosis of neutrophils; neutrophil programmed cell death by apoptosis; programmed cell death of neutrophils by apoptosis; programmed cell death, neutrophils
Parent terms: is a inflammatory cell apoptotic process; is a myeloid cell apoptotic process; is a leukocyte apoptotic process; part of neutrophil homeostasis
Aspect: biological process
Evidence codes: IEA electronic annotation

Genes annotated directly (1):
- IL6 (interleukin 6): involved in, IEA
